Organism: Rattus norvegicus
Source: Alliance of Genome Resources disease annotations
Evidence codes: IEA electronic annotation

Associated genes (5):
- Cngb3 (cyclic nucleotide gated channel subunit beta 3): implicated via orthology, IEA based on CNGB3 (Hsa)
- Tyr (tyrosinase): implicated via orthology, IEA based on tyr (Dre)
- Bdnf (brain-derived neurotrophic factor): implicated via orthology, IEA based on BDNF (Hsa)
- Gnat2 (G protein subunit alpha transducin 2): implicated via orthology, IEA based on GNAT2 (Hsa)
- Cnga3 (cyclic nucleotide gated channel subunit alpha 3): implicated via orthology, IEA based on CNGA3 (Hsa)

Further genes annotated to more specific terms (5):
- Opn1sw (opsin 1, short wave sensitive)
- Pde6h (phosphodiesterase 6H)
- Opn1mw (opsin 1, medium wave sensitive)
- Pde6c (phosphodiesterase 6C)
- Atf6 (activating transcription factor 6)

Disease: color blindness
A blindness that is characterized by the inability or decreased ability to see color, or perceive color differences, under normal lighting conditions.
Identifier: DOID:13399
Synonyms: color vision defect; color vision defects; color vision deficiency; colour blindnes; colour blindness; colour vision deficiency
Parent terms: is a blindness
Child terms with annotated genes: blue color blindness (1); red-green color blindness (1); red color blindness (1); achromatopsia (7)
